Disease: agammaglobulinemia 6
Species: Danio rerio
Database: Alliance of Genome Resources disease annotations
Description: An agammaglobulinemia that has material basis in homozygous mutation in the CD79B gene on chromosome 17q23.
Identifier: DOID:0081138
Synonyms: Agammaglobulinemia 6, Autosomal Recessive; AGAMMAGLOBULINEMIA, AUTOSOMAL RECESSIVE, DUE TO CD79B DEFECT; AGM6
Parent terms: is a autosomal recessive disease; is a agammaglobulinemia
Evidence codes: IEA electronic annotation

Associated genes (1):
- cd79b (CD79b molecule, immunoglobulin-associated beta): implicated via orthology, IEA based on CD79B (Hsa)
